Organism: Caenorhabditis elegans
Source: WormEnrichr library Anatomic Associations WormBase 2018
Set type: genes associated with an anatomical structure

Genes (37):
tmem-184, ipla-1, mrp-1, nhx-8, elt-3, nhr-153, num-1, inx-6, H10E21.1, dyn-1, inx-11, pcs-1, tlp-1, pha-4, apl-1, wrt-5, nhr-207, pdf-2, R09A8.5, nhr-208, nhr-67, nhr-154, R12C12.6, fkh-9, pdf-1,
lec-8, cgt-1, fut-1, nud-2, cgt-3, inx-20, hsp-43, inx-17, C14A4.12, ipla-7, F55G1.6, cdf-1

Set: virL(WBbt:0004511)
